Disease: familial adult myoclonic epilepsy 6
Species: Homo sapiens
Database: Rat Genome Database disease ontology annotations
Description: A familial adult myoclonic epilepsy that has material basis in a heterozygous 5-bp repeat expansion in the TNRC6A gene on chromosome 16p12.1.
Identifier: DOID:0111696
Synonyms: BAFME6; benign adult familial myoclonic epilepsy 6; FAME6; familial cortical myoclonic tremor and epilepsy 6; familial cortical myoclonic tremor with epilepsy 6; FCMTE6
Parent terms: is a autosomal dominant disease; is a familial adult myoclonic epilepsy
Evidence codes: IAGP association of genotype and phenotype

Genes annotated directly (1):
- TNRC6A (trinucleotide repeat containing adaptor 6A): IAGP from ClinVar; IAGP from OMIM
